# OLQDR

Organism: Caenorhabditis elegans
Source: Alliance of Genome Resources curated wild-type expression

Quadrant outer labial neuron

Genes expressed here (68):
- acc-2 (Acetylcholine-gated chloride channel subunit acc-2): (Nematoda Life Stage, in situ reporter) PMID:33378642
- arl-13 (ADP-ribosylation factor-like protein 13B): (Nematoda Life Stage, in situ reporter) PMID:15314642
- arl-6 (ADP-ribosylation factor-like protein 6): (Nematoda Life Stage, in situ reporter) PMID:15314642
- atat-2 (Alpha-tubulin N-acetyltransferase 2): (Nematoda Life Stage, in situ reporter) PMID:21068373
- bbs-5 (BBSome complex member bbs-5): (Nematoda Life Stage, in situ reporter) PMID:15137946
- C33A12.4 (TFIP11): (Nematoda Life Stage, in situ reporter) PMID:15693946
- ceh-100 (Homeobox domain-containing protein): (L4 larva Ce, expression assay) PMID:32814896
- ceh-18 (Homeobox protein ceh-18;POU domain protein): (L4 larva Ce, in situ reporter) PMID:32814896
- ceh-21 (Homeobox protein ceh-21): (L4 larva Ce, in situ reporter) PMID:32814896
- ceh-30 (Homeobox protein ceh-30): (L4 larva Ce, in situ reporter) PMID:32814896
- ceh-38 (Homeobox protein ceh-38;One cut domain family member): (L4 larva Ce, in situ reporter) PMID:32814896
- ceh-39 (Homeobox protein ceh-39): (L4 larva Ce, in situ reporter) PMID:32814896
- ceh-41 (Homeobox domain-containing protein): (L4 larva Ce, in situ reporter) PMID:32814896
- ceh-44 (Homeobox protein cut-like ceh-44): (L4 larva Ce, expression assay) PMID:32814896
- ceh-48 (One cut domain family member): (L4 larva Ce, in situ reporter) PMID:32814896
- ceh-58 (Homeobox domain-containing protein): (L4 larva Ce, expression assay) PMID:32814896
- ceh-74 (Homeobox domain-containing protein): (L4 larva Ce, in situ reporter) PMID:32814896
- ceh-82 (Homeobox domain-containing protein): (L4 larva Ce, in situ reporter) PMID:32814896
- ceh-88 (Homeobox domain-containing protein): (L4 larva Ce, in situ reporter) PMID:32814896
- ceh-89 (Homeodomain-only protein): (L4 larva Ce, expression assay) PMID:32814896
- che-13 (Intraflagellar transport protein che-13): (Nematoda Life Stage, in situ reporter) PMID:12651157
- che-2 (WD_REPEATS_REGION domain-containing protein): (Nematoda Life Stage, in situ reporter) PMID:10518500
- clc-6 (Clc-like protein): (Nematoda Life Stage, in situ reporter) PMID:15693946
- daf-7 (Dauer larva development regulatory growth factor daf-7): (Nematoda Life Stage, RNA in situ) PMID:25303524
- dhc-3 (Dynein Heavy Chain): (Nematoda Life Stage, in situ reporter) PMID:33378642; (Nematoda Life Stage, in situ reporter) PMID:21695221
- dyla-1 (DYnein Light chain, Axonemal p28 type): (Nematoda Life Stage, in situ reporter) PMID:21695221
- dylt-2 (Tctex1 domain-containing protein 2): (Nematoda Life Stage, in situ reporter) PMID:15790967
- dyrb-1 (Dynein light chain roadblock): (Nematoda Life Stage, in situ reporter) PMID:21695221
- eat-20 (Abnormal pharyngeal pumping eat-20): (Nematoda Life Stage, in situ reporter) PMID:10655217
- eat-4 (Major facilitator superfamily (MFS) profile domain-containing protein;putative vesicular glutamate transporter eat-4): (Nematoda Life Stage, in situ reporter) PMID:9870947; (Nematoda Life Stage, in situ reporter) PMID:33378642; 1 more
- efhc-1 (DM10 domain-containing protein): (Nematoda Life Stage, expression assay) PMID:30810526; (Nematoda Life Stage, in situ reporter) PMID:30810526; 1 more
- egl-43 (Zinc finger protein egl-43): (Nematoda Life Stage, immunohistochemistry) PMID:10049362
- exc-7 (RRM domain-containing protein): (newly molted young adult hermaphrodite Ce, expression assay) PMID:32550450
- flp-12 (FMRF-Like Peptide): (Nematoda Life Stage, in situ reporter) PMID:33378642
- goa-1 (Guanine nucleotide-binding protein G(o) subunit alpha): (Nematoda Life Stage, in situ reporter) PMID:7886454
- jbts-14 (Transmembrane protein 237 homolog): (Nematoda Life Stage, in situ reporter) PMID:15693946
- klp-6 (Kinesin-like protein): (Nematoda Life Stage, in situ reporter) PMID:33378642
- lin-41 (Protein lin-41): (Nematoda Life Stage, expression assay) PMID:35622497
- mapk-15 (Mitogen-activated protein kinase 15): (Nematoda Life Stage, in situ reporter) PMID:28745435; (Nematoda Life Stage, in situ reporter) PMID:29301909
- nphp-1 (Nephrocystin-1-like protein): (Nematoda Life Stage, in situ reporter) PMID:15693946
- nphp-2 (ANK_REP_REGION domain-containing protein): (Nematoda Life Stage, in situ reporter) PMID:25501555
- nphp-4 (uncharacterized protein): (Nematoda Life Stage, in situ reporter) PMID:15693946
- npr-1 (Neuropeptide receptor npr-1): (Nematoda Life Stage, in situ reporter) PMID:12410311
- npr-2 (G-protein coupled receptors family 1 profile domain-containing protein): (Nematoda Life Stage, in situ reporter) PMID:25527285
- nsy-7 (Transcription factor nsy-7): (L4 larva Ce, in situ reporter) PMID:32814896
- ocr-2 (Ion transport domain-containing protein): (Nematoda Life Stage, in situ reporter) PMID:33378642
- ocr-4 (Ion transport domain-containing protein): (Nematoda Life Stage, in situ reporter) PMID:12160748; (Nematoda Life Stage, in situ reporter) PMID:27731314
- osm-5 (Intraflagellar transport protein 88 homolog): (Nematoda Life Stage, in situ reporter) PMID:11290289; (Nematoda Life Stage, immunohistochemistry) PMID:11290289
- osm-6 (Intraflagellar transport protein 52 C-terminal domain-containing protein): (Nematoda Life Stage, in situ reporter) PMID:9475731
- osm-9 (Ion transport domain-containing protein): (Nematoda Life Stage, in situ reporter) PMID:17314406; (Nematoda Life Stage, in situ reporter) PMID:33378642; 1 more
- pcrg-1 (Parkin coregulated gene protein homolog): (Nematoda Life Stage, in situ reporter) PMID:27193298
- pdfr-1 (Calcitonin receptor-like protein 1): (Nematoda Life Stage, in situ reporter) PMID:18390545
- sax-3 (Protein sax-3): (Nematoda Life Stage, in situ reporter) PMID:9458046; (Nematoda Life Stage, in situ reporter) PMID:33378642
- sox-3 (Transcription factor sox-3): (Nematoda Life Stage, RNA in situ) PMID:26153233
- sra-35 (Serpentine Receptor, class T): (Nematoda Life Stage, in situ reporter) PMID:29293491
- srg-5 (Serpentine receptor class gamma-5): (Nematoda Life Stage, in situ reporter) PMID:29293491
- sru-1 (Serpentine Receptor, class U): (Nematoda Life Stage, in situ reporter) PMID:29293491
- tba-9 (Tubulin alpha chain): (Nematoda Life Stage, in situ reporter) PMID:20421600
- tbb-4 (Tubulin beta-4 chain): (Nematoda Life Stage, in situ reporter) PMID:20421600
- trp-4 (Ion transport domain-containing protein): (Nematoda Life Stage, in situ reporter) PMID:33378642
- trpa-1 (Ion transport domain-containing protein;Transient receptor potential cation channel subfamily A member 1 homolog): (Nematoda Life Stage, in situ reporter) PMID:17450139
- ttll-11 (Tubulin polyglutamylase ttll-11): (Nematoda Life Stage, in situ reporter) PMID:29129530
- tub-1 (Tubby protein homolog 1): (Nematoda Life Stage, in situ reporter) PMID:15790967
- tyra-3 (G-protein coupled receptors family 1 profile domain-containing protein): (Nematoda Life Stage, in situ reporter) PMID:21412235
- unc-103 (Cyclic nucleotide-binding domain-containing protein;Potassium voltage-gated channel unc-103): (Nematoda Life Stage, in situ reporter) PMID:16399684
- unc-5 (Netrin receptor unc-5): (Nematoda Life Stage, in situ reporter) PMID:10631179
- vab-3 (Paired box protein 6 homolog): (L4 larva Ce, in situ reporter) PMID:32814896
- zfh-2 (Zinc Finger and Homeobox;Zinc finger homeobox protein 4;Zinc finger protein): (L4 larva Ce, expression assay) PMID:32814896

Identifier: WBbt:0004438
Parent terms: is a head neuron; is a OLQ; part of anterior ganglion (post); part of OL quadrant dorsal right sensillum
